Gene list: PMC6861289-41598 2019 53490 MOESM11 ESM.xlsx-Up90 Vs6H Ins AND DOWN-Down C Vs Ins6h 205
Species: Homo sapiens
Database: Enrichr library Rummagene signatures
Study: PMC6861289
Set type: gene sets mined from supplementary tables of open-access papers
Resource: https://rummagene.com/

Labelled down (189):
ABCC9, ABI3BP, ADAMTS1, ADRB2, AIG1, ANLN, ARHGAP11A, ARHGAP24, ART4, ASF1B, ASPM, ATAD2, ATP13A3, AURKA, BIRC5, BRCA2, BUB1, BUB1B-PAK6, C1R, CAPG, CCBE1, CCDC190, CCNB1, CCNB2, CCSAP,
CDC20, CDC45, CDCA4, CDKN3, CENPE, CENPF, CENPL, CENPU, CENPW, CEP55, CIT, CKAP2L, CKS2, CLSPN, COL3A1, CSPG5, DIO2, DLGAP5, E2F8, EGR1, EPS8, ERRFI1, ETFA, FBXO42, FGF2,
FGF5, FOSL1, GIMAP8, GPATCH4, GPHRA, GPHRB, GPRC5A, GSTM4, GTSE1, H1-5, H2AC4, H2AC7, H2AC8, H2BC11, H2BC13, H2BC18, H2BC5, H3C13, H3C14, H3C15, HAUS5, HIF3A, HMGA2, HMGB2, HMMR,
INIP, IQGAP3, IRAK3, IRS1, KIF11, KIF14, KIF15, KIF20B, KIF23, KIF2C, KIF4A, KIF4B, KLF9, KLHL3, KNL1, KNTC1, KRT7, LMNB1, LYAR, MAP3K14, MAP3K6, MCM2, MCM4, MCM5, MED8,
MELK, MEST, MGLL, MGP, MKI67, MT1X, MT2A, MTFR1L, MYBL2, NAMPT, NCAPG2, NCOA7, NDC80, NEBL, NECAP1, NEFH, NEGR1, NEXN, NFIA, NUDT16, NUF2, NUP54, NUSAP1, PAK6, PBK,
PCLAF, PER3, PLAC8, PLCB4, PLK1, PLXNA4, POLA1, POLA2, PPIG, PRC1, PRKAR2B, PRR15, PTGER4, PTX3, RASA2, RGS4, RPS6KA5, RRM2, S1PR3, SAMD15, SAPCD2, SATB1, SEMA3A, SEMA3C, SH2B2,
SHISA3, SLC1A1, SLC41A2, SMC4, SNCA, SNRPA1, SNRPB, SPAG5, SPC25, SPOCD1, SPRED1, STEEP1, STIL, SULT1B1, SULT1E1, TACC3, TEX10, TEX30, TMEM234, TMTC1, TNFRSF1B, TOP2A, TPX2, TRDMT1, TSPAN12,
TTC8, TTK, UAP1, UGP2, UHRF1, VMAC, ZNF335, ZNF395, ZNF486, ZNF506, ZNF593, ZNF679, ZNF722, ZNF735
